# negative regulation of calcium ion import

Organism: Macaca mulatta
Source: Gene Ontology annotations
Aspect: biological process
Evidence codes: IEA electronic annotation

Any process that decreases the rate, frequency, or extent of the directed movement of calcium ions into a cell or organelle.

Genes annotated directly (2):
- SLC30A1 (solute carrier family 30 member 1): involved in, IEA
- SPINLW1 (epididymal peptidase inhibitor): involved in, IEA

Identifier: GO:0090281
Parent terms: is a negative regulation of calcium ion transport; is a regulation of calcium ion import
Regulates: negatively regulates calcium ion import
